microRNA set: embryonic morphogenesis (GO:0048598)
Species: Homo sapiens
Database: miEAA, GO Annotations indirect mature

microRNAs (237):
hsa-miR-215-5p, hsa-miR-6844, hsa-miR-411-3p, hsa-miR-6081, hsa-miR-1294, hsa-miR-511-3p, hsa-miR-200b-3p, hsa-miR-8069, hsa-miR-1276, hsa-miR-379-5p, hsa-miR-15b-5p, hsa-miR-15a-5p, hsa-miR-627-3p, hsa-miR-148a-3p, hsa-miR-7-2-3p, hsa-miR-5003-3p, hsa-miR-4662a-5p, hsa-miR-4524a-5p, hsa-miR-145-5p, hsa-miR-1284, hsa-miR-4671-3p, hsa-miR-574-5p, hsa-miR-152-3p, hsa-miR-503-3p, hsa-miR-6831-5p,
hsa-miR-211-3p, hsa-miR-205-3p, hsa-miR-135a-5p, hsa-miR-16-5p, hsa-miR-1252-5p, hsa-miR-451b, hsa-miR-4742-3p, hsa-miR-4680-5p, hsa-miR-5093, hsa-miR-6838-5p, hsa-miR-4533, hsa-miR-4524b-5p, hsa-miR-6744-5p, hsa-miR-3691-3p, hsa-miR-20a-5p, hsa-miR-1307-3p, hsa-miR-4643, hsa-miR-7157-5p, hsa-miR-300, hsa-miR-582-5p, hsa-miR-1296-5p, hsa-miR-887-5p, hsa-miR-148b-5p, hsa-miR-510-5p, hsa-miR-4789-3p,
hsa-miR-506-3p, hsa-miR-5688, hsa-miR-1976, hsa-miR-4670-3p, hsa-miR-382-5p, hsa-miR-195-3p, hsa-miR-6739-5p, hsa-miR-146a-5p, hsa-miR-7109-3p, hsa-miR-92a-3p, hsa-miR-519e-5p, hsa-miR-600, hsa-miR-101-3p, hsa-miR-6768-3p, hsa-miR-515-3p, hsa-miR-495-3p, hsa-miR-6507-5p, hsa-miR-4495, hsa-miR-6832-5p, hsa-miR-4277, hsa-miR-1468-3p, hsa-miR-646, hsa-miR-548g-5p, hsa-miR-577, hsa-miR-142-3p,
hsa-miR-6804-5p, hsa-miR-4738-3p, hsa-miR-103a-3p, hsa-miR-371b-3p, hsa-miR-132-3p, hsa-miR-6513-5p, hsa-miR-5589-3p, hsa-miR-3529-5p, hsa-miR-155-5p, hsa-miR-4293, hsa-miR-6874-3p, hsa-miR-6787-3p, hsa-miR-4746-3p, hsa-miR-744-5p, hsa-miR-4310, hsa-miR-26b-3p, hsa-miR-4729, hsa-miR-484, hsa-miR-200c-3p, hsa-miR-4753-5p, hsa-miR-6509-3p, hsa-miR-1277-5p, hsa-miR-548x-5p, hsa-miR-2278, hsa-miR-380-3p,
hsa-miR-4441, hsa-miR-340-5p, hsa-miR-107, hsa-miR-506-5p, hsa-miR-584-3p, hsa-miR-3686, hsa-miR-2277-3p, hsa-miR-4747-5p, hsa-miR-6733-5p, hsa-miR-30e-5p, hsa-miR-4526, hsa-miR-190a-3p, hsa-miR-30b-5p, hsa-miR-935, hsa-miR-4650-3p, hsa-miR-615-5p, hsa-miR-4789-5p, hsa-miR-424-5p, hsa-miR-152-5p, hsa-miR-7-1-3p, hsa-miR-6499-3p, hsa-miR-562, hsa-miR-140-5p, hsa-miR-124-3p, hsa-miR-6831-3p,
hsa-miR-376a-3p, hsa-miR-4270, hsa-miR-936, hsa-miR-548p, hsa-miR-186-5p, hsa-miR-92b-3p, hsa-miR-181c-3p, hsa-miR-25-3p, hsa-miR-503-5p, hsa-miR-3928-5p, hsa-miR-4316, hsa-miR-6792-3p, hsa-miR-466, hsa-miR-8485, hsa-miR-100-5p, hsa-miR-126-3p, hsa-miR-335-5p, hsa-miR-5196-5p, hsa-miR-519d-5p, hsa-miR-4436b-5p, hsa-miR-548aj-5p, hsa-miR-30d-5p, hsa-miR-376b-3p, hsa-miR-519e-3p, hsa-miR-199a-3p,
hsa-miR-607, hsa-miR-5007-3p, hsa-miR-144-5p, hsa-miR-4519, hsa-miR-30c-5p, hsa-miR-1537-3p, hsa-miR-6867-5p, hsa-miR-7854-3p, hsa-miR-199b-3p, hsa-miR-363-3p, hsa-miR-1266-5p, hsa-miR-4659b-3p, hsa-miR-583, hsa-miR-367-3p, hsa-miR-4455, hsa-miR-3129-5p, hsa-miR-3148, hsa-miR-6504-3p, hsa-miR-4691-5p, hsa-miR-3688-3p, hsa-miR-587, hsa-miR-5011-5p, hsa-miR-3195, hsa-miR-3122, hsa-miR-892c-5p,
hsa-miR-4473, hsa-miR-3671, hsa-miR-196a-3p, hsa-miR-6806-3p, hsa-miR-1292-5p, hsa-miR-4518, hsa-miR-759, hsa-miR-545-3p, hsa-miR-3927-3p, hsa-miR-3913-5p, hsa-miR-5695, hsa-miR-3935, hsa-miR-371a-3p, hsa-miR-1206, hsa-miR-3529-3p, hsa-miR-4451, hsa-miR-6074, hsa-miR-181a-2-3p, hsa-miR-3660, hsa-miR-3692-3p, hsa-miR-33b-3p, hsa-miR-302a-5p, hsa-miR-515-5p, hsa-miR-497-5p, hsa-miR-615-3p,
hsa-miR-32-5p, hsa-miR-222-5p, hsa-miR-450a-1-3p, hsa-miR-4659a-3p, hsa-miR-9500, hsa-miR-708-3p, hsa-miR-548c-3p, hsa-miR-1305, hsa-miR-548f-5p, hsa-miR-625-3p, hsa-miR-139-5p, hsa-miR-605-5p, hsa-miR-548aw, hsa-miR-1-3p, hsa-miR-144-3p, hsa-miR-6773-3p, hsa-miR-379-3p, hsa-miR-5189-3p, hsa-miR-203a-3p, hsa-miR-4302, hsa-miR-192-5p, hsa-miR-584-5p, hsa-miR-34a-5p, hsa-miR-5697, hsa-miR-3153,
hsa-miR-195-5p, hsa-miR-4668-5p, hsa-miR-4291, hsa-miR-30a-5p, hsa-miR-106b-5p, hsa-miR-138-5p, hsa-miR-6879-3p, hsa-miR-148b-3p, hsa-miR-6853-3p, hsa-miR-149-5p, hsa-miR-6754-5p, hsa-miR-137-3p
